Organism: Bos taurus
Source: Gene Ontology annotations
Aspect: biological process
Evidence codes: IBA biological aspect of ancestor

Genes annotated directly (2):
- MAGOHB (mago homolog B, exon junction complex subunit): involved in, IBA
- MAGOH (mago homolog, exon junction complex subunit): involved in, IBA

GO term: nuclear mRNA surveillance of spliceosomal pre-mRNA splicing
The set of processes involved in identifying and degrading incorrectly spliced pre-mRNAs within the nucleus.
Identifier: GO:0071030
Synonyms: nuclear mRNA quality control of incorrectly spliced pre-mRNA; nuclear RNA catabolic process of incorrectly spliced pre-mRNA
Parent terms: is a nuclear mRNA surveillance
